# Epidermodysplasia verruciformis

Organism: Homo sapiens
Source: Enrichr library Rare Diseases AutoRIF Gene Lists
Set type: genes associated with a disease
Resource: https://amp.pharm.mssm.edu/geneshot/

Genes (120):
EPCAM STAT3 CCK DOCK8 PCNA LRIG1 KIT CASP8 ALB NCR1 GATC PDC LAT ECM1 LGR5 TRADD HLA-B BCR NCR2 GP5 IRAK2 STRADA MARS1 CD83 ANKRD26
POLI SMAD4 TMC1 CTBP1 EBP BOLL RIPK1 PIR LRRC8A ABO HLA-A IL21R NF1 S100A9 IFNGR2 LCK IL2RG MAML1 CD1A CD34 FAP TNF SMAD3 IRF3 S100A8
TMC2 SRI HP MCM7 TMC8 TMC6 RHOH ARID4A KRT1 SLC30A1 ANO1 RASGRP1 TBP ITCH TGFB1 CEBPB MDM2 FAS IKBKB TP53 ANG EGFR RHO C2 TMC3
FOXK1 CCL20 BRAF TMC4 CDKN1A PEX2 MKI67 DYRK1A REN GATA2 MAL KY DST TRAF2 CORO1A FUS CA2 SP1 DCAF7 CIB1 CPE IRAK4 RAN PLK1 IL10
YY1 MX1 PURA LILRB1 CD4 BID MST1 ERCC3 TJP1 JAK3 KRT14 CD44 MTOR GAN LGR6 CEBPA SMAD2 IRF5 DCLRE1C BRD4
